Organism: Homo sapiens
Source: ChEA3 tissue library, other lower GI
Content: genes co-expressed with the factor in samples of this tissue

Co-expressed genes (300):
MRPS10, KBTBD6, ATG12, ZC2HC1A, IFT25, RSBN1, ZNF501, ACTR6, ARL14EP, DBF4, NUP42, CDC37L1, UBE2V2, BBS7, CRIPT, IRAK1BP1, TBC1D31, SLC30A8, THAP5, EXOSC3, SPATA7, ZNF138, CCDC43, TMEM237, TRAM1L1,
UTP23, C1orf52, TM2D1, CISD2, VBP1, PSMA3, RP11-722G7.1, LPAR6, DNAJC24, EXOG, SLC25A30, TBPL1, TMEM126B, MBIP, SPRTN, TSLIG2, METTL4, UFSP2, SBDSP1, FRA10AC1, ITGB3BP, GPALPP1, ZBED11, IFTAP, DDX20,
EXOSC9, PABPC5, PPIL4, LIPT1, MYNN, DHX29, YIPF5, CHURC1, U2SURP, NUFIP1, RSF1, SIKE1, ZFAND1, RBIS, HAUS1, TMEM267, CEP290, CDKL3, CCDC121, ZNF225, BBIP1, RPAP3, ACTR8, DUSP11, HMGB1,
FUNDC1, RAB6C, POLR3F, RBMX, EXTL2, ZFP37, HELQ, DNAI4, SEPTIN14, RBM48, COIL, RP11-64D22.1, FAM185A, SDAD1P1, NAA16, C8orf48, SKA2, C1D, SENP7, GPRASP3, POLR3G, GLMN, SRFBP1, C11orf58, ARL6,
HSF2, FPGT, TWIST1, BTBD8, HPF1, ZFP30, TMSB15B, RBM43, MISO1, KRR1, ZNF625, PPIL3, RAD1, NIPSNAP3B, ZNF846, NUDT10, MRPL50, VCPKMT, TCEAL8, TAF1B, MOB4, ANKRD49, KIF2A, ZNF682, RRP15,
ZNF10, ELP4, BTF3L4, MRPL19, PIGB, HIKESHI, CETN3, PCDHB16, DPY19L2P4, ARL13B, GSTA4, RP11-553D4.2, ZNF277, CTC-359D24.3, CDC40, TMEM69, DYNC1LI1, DNAJC12, UBE2E2, PRMT9, COMMD10, SMNDC1, ORC5, SLFN12, ERICH2,
TMLHE, EXOSC8, L3MBTL3, ZBED8L, CFAP36, TEX30, NR2C1, ARMCX5, C8orf88, HNRNPDL, SYCP2, TGDS, RBM11, FANCB, CREB5, SSB, PMS1, ZNF271P, C4orf46, TERF1, XIAP, RBM7, CEP15, ZNF595, KIAA1143,
NAP1L5, ZCWPW2, TRIM6, COMMD2, ZBED8, FAM217B, DERL2, ALG1L13P, JRKL, SUB1, MBLAC2, RP11-114H24.4, LIPI, NSL1, ING3, IER3IP1, ALKBH8, TEX10, ESF1, GAR1, EID1, TRA2A, B3GALNT1, PRTFDC1, POC5,
DDX55, MAP10, BLOC1S2, H2BW2, THAP1, IFT74, UBLCP1, SERBP1, SLC9B2, GTF2F2, EIF1AX, SAMD13, SAAL1, MTERF3, GORAB, SPDYA, DPM1, SSR3, APH1B, FXR1, DUS4L, CWC22, CEP135, MZT1, MIX23,
ST7L, ZNF730, TCEA1, RPGRIP1L, METTL18, ZNF214, NBEAP1, VRK2, AC008914.1, TIPRL, KCTD8, XRCC4, ZNF781, ZNF326, SMIM11B, MTREX, ANAPC13, TXNDC9, TFAM, OSTCP1, CDADC1, FBXO45, RWDD3, SUMO1, UTP15,
ZNF354A, AL356053.1, EMC2, ZNF684, MRPL13, FCF1, TYW3, EXOC1, MAGOHB, USP16, FOXD4L5, NECAB1, CEP19, FAM218A, YEATS4, RP11-724O16.1, TRUB1, PPM1K, ZNF726, THNSL1, DCD, MLF1, PKNOX1, PTCD2, ZNF433,
SFT2D1, TDG, RP11-255H23.5, RFTN2, ZNF391, DDX50, TMEM167B, XPA, RPP40, DIMT1, ZNF732, RP11-258C19.4, POLG2, TRMT13, CENPQ, GPATCH2, SMIM10, FRRS1, PPAT, FANCL, RP11-611L7.2, RNMT, SPESP1, WDR43, PTGR2

Transcription factor: THAP2 (THAP domain containing 2)
